Disease: Cat-Scratch Disease
Species: Homo sapiens
Database: DisGeNET, all sources
UMLS: C0007361
Class: Disease or Syndrome

Score below 0.1, mostly text-mined (11):
SST, CALR, NR3C1, HSPD1, MT-CO2, PTGS2, TRIM21, SMUG1, AHNAK, PPP1R14A, MTCO2P12
